Set: Vasculitis, Central Nervous System
Species: Homo sapiens
Database: Harmonizome dataset CTD Gene-Disease Associations
Link: http://ctdbase.org/detail.go?type=disease&acc=MESH:D020293
Set type: disease
Association: gene-disease associations by manual literature curation
Measurement: association by literature curation

Genes (36):
- NPY (neuropeptide Y)
- EGR1 (early growth response 1)
- DUSP1 (dual specificity phosphatase 1)
- SLC18A2 (solute carrier family 18 member A2)
- MGLL (monoglyceride lipase)
- GFAP (glial fibrillary acidic protein)
- GRM1 (glutamate metabotropic receptor 1)
- JUNB (JunB proto-oncogene, AP-1 transcription factor subunit)
- HOMER1 (homer scaffold protein 1)
- MYH6 (myosin heavy chain 6)
- PPP3CA (protein phosphatase 3 catalytic subunit alpha)
- RGS4 (regulator of G protein signaling 4)
- HDC (histidine decarboxylase)
- ARC (activity regulated cytoskeleton associated protein)
- GDNF (glial cell derived neurotrophic factor)
- IL6 (interleukin 6)
- BDNF (brain derived neurotrophic factor)
- CREB1 (cAMP responsive element binding protein 1)
- JUN (Jun proto-oncogene, AP-1 transcription factor subunit)
- CKB (creatine kinase B)
- HDAC10 (histone deacetylase 10)
- GABRG2 (gamma-aminobutyric acid type A receptor subunit gamma2)
- GRIN2B (glutamate ionotropic receptor NMDA type subunit 2B)
- FOS (Fos proto-oncogene, AP-1 transcription factor subunit)
- GABRA1 (gamma-aminobutyric acid type A receptor subunit alpha1)
- MAP1A (microtubule associated protein 1A)
- MAOB (monoamine oxidase B)
- PENK (proenkephalin)
- MPO (myeloperoxidase)
- GJA5 (gap junction protein alpha 5)
- MAOA (monoamine oxidase A)
- CASP3 (caspase 3)
- CNR1 (cannabinoid receptor 1)
- SLC28A2 (solute carrier family 28 member 2)
- CAT (catalase)
- NOS2 (nitric oxide synthase 2)
